# response to reactive oxygen species

Organism: Canis lupus familiaris
Source: Gene Ontology annotations
Aspect: biological process
Evidence codes: IBA biological aspect of ancestor; IEA electronic annotation

Any process that results in a change in state or activity of a cell or an organism (in terms of movement, secretion, enzyme production, gene expression, etc.) as a result of a reactive oxygen species stimulus. Reactive oxygen species include singlet oxygen, superoxide, and oxygen free radicals.

Genes annotated directly (1):
- APOD (apolipoprotein D): involved in, IBA; IEA

Genes annotated directly: involved in, IEA (8):
PJVK CAT COA8 HIF1A RLIG1 FOXP3 PTPRN PLK3

Further genes annotated to more specific terms (64):
A0A8I3NHE7, A0A8I3NP28, A0A8I3NXE5, A0A8I3PR58, A0A8I3S5X5, ABL1, ADPRS, ANKZF1, APOA4, AQP1, ATM, CCS, CRYGD, CYGB, ECT2, EDN1, FABP1, FER, FOS, GPR37, GPR37L1, GPX1, HDAC6, IL6, LRRK2,
MAP3K5, MAPK13, MAPK7, MB, MMP3, MT-III, NET1, NFE2L2, NQO1, OGG1, OSER1, PDCD10, PDK2, PEX10, PEX12, PEX13, PEX14, PEX2, PPEF2, PPIF, PRDX1, PRDX2, PRKAA1, PRKCD, RELA,
RHOB, ROMO1, RPS3, SETX, SOD1, SOD2, SOD3, SRC, STK25, TET1, TRPA1, TRPM2, UCP1, ZNF580

Identifier: GO:0000302
Synonyms: response to active oxygen species; response to AOS; response to reactive oxidative species; response to reactive oxygen intermediate; response to ROI; response to ROS
Parent terms: is a response to oxidative stress; is a response to oxygen-containing compound
Child terms with annotated genes: response to oxygen radical (17); cellular response to reactive oxygen species (64); response to hydrogen peroxide (27)
